# regulation of Wnt signaling pathway, planar cell polarity pathway (GO:2000095)

Organism: Mus musculus
Source: miEAA, GO Annotations indirect mature

microRNAs (14):
- mmu-miR-1187
- mmu-miR-1198-5p
- mmu-miR-155-5p
- mmu-miR-15a-5p
- mmu-miR-223-3p
- mmu-miR-466a-5p
- mmu-miR-466d-5p
- mmu-miR-466e-5p
- mmu-miR-466i-5p
- mmu-miR-466k
- mmu-miR-466l-5p
- mmu-miR-466p-5p
- mmu-miR-511-3p
- mmu-miR-758-3p
